Lepus yarkandensis: curated Gene Ontology annotations
Source: UniProt-GOA
Evidence codes: ISS sequence or structural similarity

mitochondrial inner membrane (cellular component, GO:0005743)
- MT-CYB (Cytochrome b): located in, ISS
